# response to corticosteroid

Organism: Rattus norvegicus
Source: Gene Ontology annotations
Aspect: biological process
Further genes annotated only to more specific terms: 367
Evidence codes: IEA electronic annotation; ISO sequence orthology

Any process that results in a change in state or activity of a cell or an organism (in terms of movement, secretion, enzyme production, gene expression, etc.) as a result of a corticosteroid hormone stimulus. A corticosteroid is a steroid hormone that is produced in the adrenal cortex. Corticosteroids are involved in a wide range of physiologic systems such as stress response, immune response and regulation of inflammation, carbohydrate metabolism, protein catabolism, blood electrolyte levels, and behavior. They include glucocorticoids and mineralocorticoids.

Genes annotated directly (1):
- Sox30 (SRY-box transcription factor 30): involved in, IEA; ISO

Identifier: GO:0031960
Synonyms: response to corticosteroid stimulus
Parent terms: is a response to steroid hormone
Child terms with annotated genes: response to glucocorticoid (331); response to mineralocorticoid (95); cellular response to corticosteroid stimulus (143)
